NCI H226
Homo sapiens, Enrichr library NCI-60 Cancer Cell Lines

Set type: genes highly expressed in a cancer cell line relative to other lines
Resource: http://biogps.org/downloads/

Genes (587):
AAMDC, ABI2, ACOT13, ACOT7, ACOX1, ACTR5, ADAM17, ADARB1, ADGRL1, AFF1, AGFG1, AGPAT1, AKAP8L, ALDH1A1, ALDH7A1, ALX3, AMBRA1, ANKS1B, ANO3, ANXA2P1, ANXA2P3, AP1S1, AP2A2, AP4M1, AP4S1,
APBB2, ARB2A, ARHGAP33, ARHGEF28, ARID1A, ARID5B, ARMCX5, ARVCF, ASCC1, ATAT1, ATF7IP, ATP11B, ATP6V0A1, ATP6V0E1, AVPR1A, BBLN, BCL10, BCR, BDKRB1, BMPR1A, BNC1, BPHL, BRD3OS, BRF1, BRSK2,
BTBD3, BTNL8, BTRC, BYSL, BZW2, C1S, C2CD3, C6orf62, CACNB3, CACNG2, CAD, CADM1, CADM3, CAMKK2, CAMSAP1, CAP2, CAPRIN1, CASC3, CASP3, CAVIN1, CBX8, CCDC134, CCDC82, CCDC85C, CCL5,
CD36, CDC40, CDC42EP2, CDC50B, CDK5RAP2, CDK7, CDYL, CELA2A, CEP164, CEP250, CEP68, CERNA1, CFAP410, CFB, CHAF1B, CHD5, CHD8, CHRM5, CLBA1, CLCA2, CMTR1, CNOT8, COA3, COL14A1, COL4A1,
COL5A2, COLGALT2, CPA4, CRABP1, CREBBP, CREM, CRMP1, CROCC, CROCCP2, CSF2RA, CSH2, CSNK1D, CSRNP2, CTAG2, CTBP2, CTNNBIP1, CUL4B, DCAF15, DDAH2, DDX24, DEPTOR, DHRS7, DHX8, DIMT1, DIPK1A,
DKKL1, DLG1, DLG3, DLGAP1, DLK2, DLX2, DNAJB4, DND1, DNM2, DNM3, DOP1B, DPF1, DRAM1, DSCC1, DST, DTNB, DTX3, DUOX1, DUSP1, DUSP3, DYNC1H1, DYRK1A, E2F3, EFEMP1, EFNA4,
EIF2B4, EMP1, ENDOG, EPHA5, ERBB4, ERC1, ERCC3, ETV4, EVL, EXOC7, EXT2, FAAP100, FADS3, FAM234B, FAM3A, FAM89B, FANCC, FANCE, FASLG, FBN2, FBXO42, FGD6, FGFR2, FKBP5, FKBPL,
FLAD1, FLT3LG, FOLR3, FOXK2, FZD8, GAB2, GADD45A, GBX2, GCLM, GGA3, GLI1, GLO1, GLP1R, GLRB, GNAT1, GPR161, GPRC5A, GSTA4, GTF2IRD1, H2AC25, HACD1, HACD3, HAO2, HAPLN2, HARS1,
HARS2, HCCS, HCFC1, HDAC9, HEBP1, HEXIM1, HHAT, HIP1, HMX1, HSD17B1, HSPB8, HTR4, HTT, HYAL2, HYI, ICAM5, ICMT, ID3, IFI27, IFI35, IFIT2, IFIT3, IFT27, IGFALS, IL27RA,
IL6, IL6ST, ING4, IP6K2, IQGAP1, IRF9, ISCA1, ITGB1, ITSN1, JAM3, JARID2, JMJD6, JPT1, KANK3, KANSL3, KAT2A, KCND3, KCNQ3, KCTD14, KCTD2, KCTD20, KDM1A, KLHL7, KLK15, KLK2,
KPNA6, KRT18, KRT83, LAGE3, LALBA, LAMA4, LANCL2, LGALSL, LHFPL2, LIMA1, LIMCH1, LIMS1, LOC100287204, LRP4, LRRC37A2, LRRC75B, LTBP2, LUZP1, MACF1, MACROH2A2, MAD2L1BP, MAP2, MAP3K12, MAPK14, MAPK1IP1L,
MAPK8IP2, MAPK9, MAPT, MARK2, MASP1, MATN2, MBNL2, MCM3AP, MCUR1, MDK, MED12, MED17, MEN1, MFAP5, MID1, MIR22HG, MIR622, MKNK1, MLH3, MLLT10, MLX, MMP11, MNX1, MPZL1, MRAS,
MRPL13, MRS2, MSL1, MTAP, MTCH1, MTOR, MUC6, MX1, MX2, MXD4, MYH11, MYOT, NAB2, NAIP, NARF, NASP, NAV3, NCDN, NCKAP1, NDOR1, NELL2, NFASC, NFYB, NKAIN1, NKIRAS2,
NLRX1, NNMT, NOL7, NOVA2, NPPB, NPTXR, NR2F6, NRBP1, NRG1, NUP160, NXF1, OAS2, OCLN, ODZ3, OGFRL1, OGG1, OSBPL10, OSBPL1A, OTUB1, PAFAH1B3, PANX1, PAPPA, PAPSS2, PARP12, PARP16,
PASK, PATZ1, PAWR, PCDHB3, PCDHGC3, PCGF2, PCGF3, PCSK1N, PDCD1LG2, PDE1C, PDE4C, PDGFC, PDK2, PFDN6, PHKA1, PHLPP1, PHLPP2, PHTF2, PHYH, PI4KB, PIGB, PIMREG, PIN4, PIP4K2B, PIP4K2C,
PIP5K1A, PITX3, PKP2, PKP4, PLA2G4C, PLCH2, PLOD2, PMFBP1, PMS2P11, POLR2L, PPIL2, PPME1, PPP2R2D, PPP2R5D, PPP5C, PRKAG2, PRKCH, PRKDC, PRNP, PRPH2, PRPSAP1, PRR16, PRR7, PSG2, PSG3,
PSG5, PSG6, PSG7, PSG9, PSMA4, PSMB9, PSME3, PTPN21, PTRH2, PUM1, PWP2, RABEP2, RABGGTA, RAD51D, RANBP10, RANBP3, RANBP9, RAPGEF2, RBM3, RBM4, RBMX2, RECK, RERE, RGCC, RHEB,
RHPN1-AS1, RIPK1, RND2, RNF130, RNF25, RNF8, RNFT1, RNLS, RPL31, RPP40, RPS27L, RRAS2, RRP1B, RTL8A, SAMD9, SCN9A, SEMA3A, SENP5, SERPINE1, SERTAD2, SFMBT1, SFRP4, SIRT5, SIX1, SKIC8,
SLC12A8, SLC15A3, SLC16A2, SLC22A4, SLC22A7, SLC25A14, SLC25A44, SLC35C1, SLC38A12, SLC38A6, SLC6A16, SLFN12, SMA4, SMARCE1, SMG5, SMG8, SMO, SNIP1, SOD2, SOSTDC1, SOWAHC, SOX2, SOX4, SP100, SP110,
SPATS2, SPOCK2, SPRED2, SPTBN4, SQSTM1, SRGAP2, SRPK1, STK38, STXBP6, SYNRG, SZRD1, TACR1, TADA3, TAF15, TAF9, TARBP2, TAX1BP1, TBC1D22B, TBC1D2B, TBCD, TBK1, TBL2, TBX2, TBX21, TCF7L1,
TDP2, THAP3, TIAM1, TIMM17B, TJAP1, TLE4, TMEM131L, TMEM40, TMEM43, TMEM94, TMOD3, TMSB15A, TMSB15B, TNFSF18, TNPO1, TOB2, TOGARAM1, TP53I3, TPMT, TRA, TRAF3, TREX1, TRIM14, TRIM16, TRIM2,
TRIM27, TRIM58, TRIP12, TRNAU1AP, TRO, TRPS1, TRRAP, TTC22, TTC33, TTLL3, TUBB3, TUBG1, TXN, TXNRD1, UAP1, UBE4B, UBTD1, UCK2, VDR, VRTN, WDR55, WIPF2, WNT3, WT1, WWC1,
XAF1, XPNPEP2, YAF2, YPEL1, YY1, ZBTB17, ZBTB22, ZC3H15, ZC3H7B, ZC4H2, ZCCHC14, ZER1, ZFAND3, ZFP64, ZFY, ZG16, ZMIZ2, ZMYM4, ZMYM6, ZNF137P, ZNF142, ZNF185, ZNF219, ZNF253, ZNF3,
ZNF318, ZNF32, ZNF609, ZNF646, ZNF675, ZNF74, ZNF76, ZNF85, ZNF93, ZNHIT3, ZSCAN16, ZSCAN31
